# transcytosis

Organism: Homo sapiens
Source: miEAA, miRPathDB GO Biological process mature

microRNAs (2):
hsa-miR-205-5p, hsa-miR-3659
